GO term: chloroplast localization
Species: Arabidopsis thaliana
Database: Gene Ontology annotations
Description: Any process in which a chloroplast is transported to, and/or maintained in, a specific location within the cell. A chloroplast is a chlorophyll-containing plastid found in cells of algae and higher plants.
Identifier: GO:0019750
Synonyms: chloroplast localisation
Parent terms: is a plastid localization
Child terms with annotated genes: chloroplast relocation (30)
Aspect: biological process
Evidence codes: IEA electronic annotation; IMP mutant phenotype; TAS traceable author statement

Genes annotated directly (5):
- AT4G28080 (Tetratricopeptide repeat (TPR)-like superfamily protein): involved in, IMP PMID:26862170; IEA
- NOXY38 (tetratricopeptide repeat (TPR)-containing protein): involved in, IMP PMID:26862170
- AT1G15290 (Tetratricopeptide repeat (TPR)-like superfamily protein): involved in, IMP PMID:26862170; IEA
- TOC34 (translocon at the outer envelope membrane of chloroplasts 34): acts upstream of or within, TAS PMID:9099756
- AT1G01320 (Tetratricopeptide repeat (TPR)-like superfamily protein): involved in, IMP PMID:26862170; IEA

Further genes annotated to more specific terms (30):
AT1G12150 AT1G45545 AT1G58070 AT1G64500 AT2G38370 AT2G40480 AT3G13190 AT3G49970 AT3G51720 AT3G56270 AT4G17210 AT4G33390 AT5G20610 AT5G42880 AT5G55860 AT5G67385 CHUP1 FKF1 FTSZ1-1 JAC1 KAC1 KAC2 PHOT1 PHOT2 PMI1
PMI15 PMI2 PP2A-2 RPT2 WEB1
